Organism: Homo sapiens
Source: Gene Ontology annotations
Aspect: molecular function
Evidence codes: IDA direct assay; IEA electronic annotation; TAS traceable author statement

Genes annotated directly (2):
- DNAJA3 (DnaJ heat shock protein family (Hsp40) member A3): enables, IDA PMID:11679576
- IFNG (interferon gamma): enables, TAS PMID:10477596; IEA

GO term: type II interferon receptor binding
Binding to a type II interferon receptor. Type II interferon is also known as interferon-gamma.
Identifier: GO:0005133
Synonyms: interferon-gamma receptor binding
Parent terms: is a cytokine receptor binding
